Organism: Gallus gallus
Source: Gene Ontology annotations
Aspect: biological process
Evidence codes: IBA biological aspect of ancestor; IEA electronic annotation; TAS traceable author statement

Genes annotated directly (4):
- ANXA2 (annexin A2): involved in, TAS PMID:11696438; IEA
- ANXA5 (annexin A5): involved in, TAS PMID:11696438; IEA
- ANXA6 (annexin A6): involved in, TAS PMID:11696438; IEA
- WFS1 (wolframin ER transmembrane glycoprotein): involved in, IEA; IBA

Genes annotated directly: involved in, IEA (17):
NT5E ANXA1 PTH ABCC6 FGF23 ANXA10 ANXA8L1 ANXA4 ANXA11 ALPL WNK4 ITPR3 ANXA13 ANKH SLC24A4 ANXA7 CALB1

Genes annotated directly: involved in, IBA (4):
CIB3, PSEN1, PSEN2, SELENON

Further genes annotated to more specific terms (103):
ATP2A1, CALCA, A0A8V0YBI2, PLN, RGN, SLC24A2, CDH5, ATP2A2, TMEM203, KCNH1, ATP2B1, HERPUD1, TRPA1, COX16, SYNPO, EDN2, CASQ2, STOML2, KCTD17, SLC8B1, TRPC7, CLCC1, MCUR1, PKHD1, ATP1B1,
SLC24A5, SLC24A3, CCDC47, CHRNA7, CAV3, RYR2, CACNB2, LETM1, MICU2, ATP13A5, CACNB4, SELENOK, THADA, CAV2, SLC35G1, NPTN, ATP13A4, ATP2C1, RMDN3, A0A8V0ZBY8, ATP2A3, A0A8V0X7R9, PACS2, SLC30A1, STIM2,
DHRS7C, LOC100859230, ATP2B2, TRPC5, MICU3, TRPV4, RYR3, MCUB, EDN3, AFG3L2, RAP1GDS1, YWHAE, MCU, CALB2, GCM2, OSBPL2, ATP2C2, DRD4, VAPB, ATP13A2, CD40, TPCN2, STC2, SMDT1, CACNA1D,
ITPR1, HCRTR2, STIM1, CDH23, SV2B, NPPC, SLC24A1, CASR, TGM2, ASPH, ATP2B4, MAIP1, PDZD8, CAV1, DMTN, CHERP, STC1, TMCO1, TRPC4, ATP13A1, TRPC6, SLC8A2, TMEM165, LOC101748756, KCNK16,
VPS54, TRPC3, BAK1

GO term: calcium ion homeostasis
Any process involved in the maintenance of an internal steady state of calcium ions within an organism or cell.
Identifier: GO:0055074
Synonyms: regulation of calcium ion concentration
Parent terms: is a monoatomic cation homeostasis; is a inorganic ion homeostasis
Child terms with annotated genes: intracellular calcium ion homeostasis (109)
